# supraorbital mesenchyme

Organism: Mus musculus
Source: Alliance of Genome Resources curated wild-type expression
Aspect: anatomical structure

Genes expressed here (53):
- A2m (alpha-2-macroglobulin): (TS20, RT-PCR) PMID:31351040
- Adra2a (adrenergic receptor, alpha 2a): (TS20, RT-PCR) PMID:31351040; (TS20, RNA in situ) PMID:31351040
- Akap12 (A kinase anchor protein 12): (TS20, RNA in situ) PMID:31351040; (TS20, RT-PCR) PMID:31351040
- Aqp1 (aquaporin 1): (TS20, RT-PCR) PMID:31351040
- Axin2 (axin 2): (TS20, RT-PCR) PMID:31351040; (TS20, RNA in situ) PMID:31351040
- Calb2 (calbindin 2): (TS20, RT-PCR) PMID:31351040
- Calca (calcitonin/calcitonin-related polypeptide, alpha): (TS20, RNA in situ) PMID:31351040; (TS20, RT-PCR) PMID:31351040
- Camk4 (calcium/calmodulin-dependent protein kinase IV): (TS20, RT-PCR) PMID:31351040
- Ccn4 (cellular communication network factor 4): (TS20, RT-PCR) PMID:31351040; (TS20, RNA in situ) PMID:31351040
- Colec12 (collectin sub-family member 12): (TS20, RT-PCR) PMID:31351040; (TS20, RNA in situ) PMID:31351040
- Cp (ceruloplasmin): (TS20, RT-PCR) PMID:31351040
- Dcc (DCC netrin 1 receptor): (TS20, RNA in situ) PMID:31351040; (TS20, RT-PCR) PMID:31351040
- En1 (engrailed 1): (TS20, RNA in situ) PMID:31351040
- Epha3 (Eph receptor A3): (TS20, RT-PCR) PMID:31351040
- Epha5 (Eph receptor A5): (TS20, RT-PCR) PMID:31351040
- Epha7 (Eph receptor A7): (TS20, RT-PCR) PMID:31351040; (TS20, RNA in situ) PMID:31351040
- Ephb3 (Eph receptor B3): (TS20, RT-PCR) PMID:31351040; (TS20, RNA in situ) PMID:31351040
- Eya1 (EYA transcriptional coactivator and phosphatase 1): (TS20, RNA in situ) PMID:31351040; (TS20, RT-PCR) PMID:31351040
- Frzb (frizzled-related protein): (TS20, RT-PCR) PMID:31351040
- Fzd9 (frizzled class receptor 9): (TS20, RNA in situ) PMID:31351040; (TS20, RT-PCR) PMID:31351040
- Gng4 (guanine nucleotide binding protein (G protein), gamma 4): (TS20, RT-PCR) PMID:31351040; (TS20, RNA in situ) PMID:31351040
- Gpr17 (G protein-coupled receptor 17): (TS20, RT-PCR) PMID:31351040
- Lama1 (laminin, alpha 1): (TS20, RT-PCR) PMID:31351040; (TS20, RNA in situ) PMID:31351040
- Lamc3 (laminin gamma 3): (TS20, RNA in situ) PMID:31351040; (TS20, RT-PCR) PMID:31351040
- Lef1 (lymphoid enhancer binding factor 1): (TS20, RT-PCR) PMID:31351040; (TS20, RNA in situ) PMID:31351040
- Masp1 (MBL associated serine protease 1): (TS20, RT-PCR) PMID:31351040; (TS20, RNA in situ) PMID:31351040
- Msx1 (msh homeobox 1): (TS20, RNA in situ) PMID:31351040
- Msx2 (msh homeobox 2): (TS20, RNA in situ) PMID:31351040
- Myc (Myc proto-oncogene, bHLH transcription factor): (TS20, RNA in situ) PMID:31351040; (TS20, RT-PCR) PMID:31351040
- Nell1 (NEL-like 1): (TS20, RT-PCR) PMID:31351040
- Npr3 (natriuretic peptide receptor 3): (TS20, RT-PCR) PMID:31351040; (TS20, RNA in situ) PMID:31351040
- Npy1r (neuropeptide Y receptor Y1): (TS20, RT-PCR) PMID:31351040
- Ntrk2 (neurotrophic tyrosine kinase, receptor, type 2): (TS20, RNA in situ) PMID:31351040; (TS20, RT-PCR) PMID:31351040
- Pcdh7 (protocadherin 7): (TS20, RNA in situ) PMID:31351040; (TS20, RT-PCR) PMID:31351040
- Pde3a (phosphodiesterase 3A, cGMP inhibited): (TS20, RT-PCR) PMID:31351040
- Rspo3 (R-spondin 3): (TS20, RNA in situ) PMID:31351040; (TS20, RT-PCR) PMID:31351040
- Runx2 (runt related transcription factor 2): (TS20, RNA in situ) PMID:31351040; (TS21, RNA in situ) PMID:31351040
- Sema3c (sema domain, immunoglobulin domain (Ig), short basic domain, secreted, (semaphorin) 3C): (TS20, RT-PCR) PMID:31351040
- Sema3d (sema domain, immunoglobulin domain (Ig), short basic domain, secreted, (semaphorin) 3D): (TS20, RT-PCR) PMID:31351040
- Sned1 (sushi, nidogen and EGF-like domains 1): (TS20, RT-PCR) PMID:31351040; (TS20, RNA in situ) PMID:31351040
- Sorbs1 (sorbin and SH3 domain containing 1): (TS20, RT-PCR) PMID:31351040; (TS20, RNA in situ) PMID:31351040
- Sox11 (SRY (sex determining region Y)-box 11): (TS20, RT-PCR) PMID:31351040; (TS20, RNA in situ) PMID:31351040
- Sox6 (SRY (sex determining region Y)-box 6): (TS21, RNA in situ) PMID:31351040; (TS20, RNA in situ) PMID:31351040; 1 more
- Sox9 (SRY (sex determining region Y)-box 9): (TS20, immunohistochemistry) PMID:31351040; (TS20, RNA in situ) PMID:31351040
- Sp7 (Sp7 transcription factor 7): (TS21, immunohistochemistry) PMID:31351040
- Twist1 (twist basic helix-loop-helix transcription factor 1): (TS20, RNA in situ) PMID:31351040
- Unc5b (unc-5 netrin receptor B): (TS20, RT-PCR) PMID:31351040; (TS20, RNA in situ) PMID:31351040
- Unc5c (unc-5 netrin receptor C): (TS20, RNA in situ) PMID:31351040; (TS20, RT-PCR) PMID:31351040
- Veph1 (ventricular zone expressed PH domain-containing 1): (TS20, RT-PCR) PMID:31351040
- Wnt6 (WNT family member 6): (TS20, RT-PCR) PMID:31351040
- Zic1 (zinc finger protein of the cerebellum 1): (TS20, RNA in situ) PMID:31351040; (TS20, RT-PCR) PMID:31351040
- Zic3 (zinc finger protein of the cerebellum 3): (TS20, RNA in situ) PMID:31351040; (TS20, RT-PCR) PMID:31351040
- Zic4 (zinc finger protein of the cerebellum 4): (TS20, RT-PCR) PMID:31351040

Identifier: EMAPA:38289
Parent terms: part of cranial mesenchyme
